trichostatin
Homo sapiens, Harmonizome dataset GeneRIF Biological Term Annotations

Set type: biological term
Association: gene-biological term associations from literature-supported statements describing functions of genes
Measurement: association by literature curation

Genes (72):
AIRE, AKT1, ALDH1A2, ATF2, ATM, B3GALT5-AS1, BACE2, BAD, BRCA1, C2CD2, CASP8, CBR3, CCNB1, CDKN2B, CLDN14, CLMP, CREB1, CYP2E1, DAXX, DCC, DIRAS3, DNMT1, GADD45A, GDF15, GRIK1,
HDAC1, HDAC2, IGFBP3, KAT2B, KCNJ6, KRAS, KRTAP11-1, KRTAP13-2, KRTAP13-4, KRTAP19-5, LAT, LHCGR, MCM2, MIER1, MLH1, MMP2, MMP9, MX2, NFKB1, NFYA, NFYB, NFYC, PAXBP1, PCP4, PDK4,
PIK3CG, PLAU, PML, POU2F1, PRKCZ, PTEN, RBL1, RECK, RWDD2B, SCARB1, SLC19A1, SP1, TGFBR2, THBS1, TIMP1, TIMP3, TLR4, TP53, TSPEAR, UBB, UXT, WNK4
